Set: Pediatric multiple sclerosis
Species: Homo sapiens
Database: Enrichr library Rare Diseases GeneRIF Gene Lists
Set type: genes associated with a disease
Resource: https://www.ncbi.nlm.nih.gov/gene/about-generif

Genes (79):
- ABCB1 (ATP binding cassette subfamily B member 1)
- ABCC1 (ATP binding cassette subfamily C member 1 (ABCC1 blood group))
- ABCD1 (ATP binding cassette subfamily D member 1)
- AGER (advanced glycosylation end-product specific receptor)
- AHI1 (Abelson helper integration site 1)
- AIRE (autoimmune regulator)
- AQP4 (aquaporin 4)
- AXIN2 (axin 2)
- CD6 (CD6 molecule)
- CDC42 (cell division cycle 42)
- CLEC16A (C-type lectin domain containing 16A)
- CTLA4 (cytotoxic T-lymphocyte associated protein 4)
- CYP2R1 (cytochrome P450 family 2 subfamily R member 1)
- DARS2 (aspartyl-tRNA synthetase 2, mitochondrial)
- EDNRB (endothelin receptor type B)
- EFNB3 (ephrin B3)
- FAM20C (FAM20C golgi associated secretory pathway kinase)
- FAT1 (FAT atypical cadherin 1)
- GDF6 (growth differentiation factor 6)
- HLA-A (major histocompatibility complex, class I, A)
- HLA-DQA1 (major histocompatibility complex, class II, DQ alpha 1)
- HLA-DQB1 (major histocompatibility complex, class II, DQ beta 1)
- HLA-DRB1 (major histocompatibility complex, class II, DR beta 1)
- HRAS (HRas proto-oncogene, GTPase)
- HRH1 (histamine receptor H1)
- HRH4 (histamine receptor H4)
- HTR2C (5-hydroxytryptamine receptor 2C)
- HYCC1 (hyccin PI4KA lipid kinase complex subunit 1)
- ICAM1 (intercellular adhesion molecule 1)
- ICAM2 (intercellular adhesion molecule 2)
- IFNB1 (interferon beta 1)
- IGFBP1 (insulin like growth factor binding protein 1)
- IL10 (interleukin 10)
- IL17A (interleukin 17A)
- IL23R (interleukin 23 receptor)
- IL6 (interleukin 6)
- IL6R (interleukin 6 receptor)
- IL7R (interleukin 7 receptor)
- KCNJ10 (potassium inwardly rectifying channel subfamily J member 10)
- KRAS (KRas proto-oncogene, GTPase)
- LTBR (lymphotoxin beta receptor)
- MBL2 (mannose binding lectin 2)
- MEFV (MEFV innate immunity regulator, pyrin)
- MIR145 (microRNA 145)
- MIR146A (microRNA 146a)
- MIR155 (microRNA 155)
- MIR21 (microRNA 21)
- MMP7 (matrix metallopeptidase 7)
- MMP9 (matrix metallopeptidase 9)
- MOG (myelin oligodendrocyte glycoprotein)
- MTOR (mechanistic target of rapamycin kinase)
- MYC (MYC proto-oncogene, bHLH transcription factor)
- NFIA (nuclear factor I A)
- NGLY1 (N-glycanase 1)
- NKX6-2 (NK6 homeobox 2)
- NLRP3 (NLR family pyrin domain containing 3)
- NPPB (natriuretic peptide B)
- NR3C1 (nuclear receptor subfamily 3 group C member 1)
- PKD1 (polycystin 1, transient receptor potential channel interacting)
- POLG (DNA polymerase gamma, catalytic subunit)
- PRSS16 (serine protease 16)
- PTGDS (prostaglandin D2 synthase)
- PTGER3 (prostaglandin E receptor 3)
- RAC1 (Rac family small GTPase 1)
- RHEB (Ras homolog, mTORC1 binding)
- S1PR1 (sphingosine-1-phosphate receptor 1)
- SDC2 (syndecan 2)
- SETX (senataxin)
- SOD1 (superoxide dismutase 1)
- SPP1 (secreted phosphoprotein 1)
- ST8SIA1 (ST8 alpha-N-acetyl-neuraminide alpha-2,8-sialyltransferase 1)
- TNF (tumor necrosis factor)
- TNFAIP3 (TNF alpha induced protein 3)
- TNFRSF1A (TNF receptor superfamily member 1A)
- TSC1 (TSC complex subunit 1)
- TSC2 (TSC complex subunit 2)
- UNC13D (unc-13 homolog D)
- VCAM1 (vascular cell adhesion molecule 1)
- VDR (vitamin D receptor)
